# GOCC_RIBBON_SYNAPSE

Organism: Homo sapiens
Source: MSigDB 2026.2.Hs, GO cellular component

ribbon synapse

Members (17):
ATP2A2, ATP2B1, ATP2B2, BSN, CACNA1D, CACNB2, CLTC, CPLX3, DAG1, DIAPH3, EGFLAM, MYO6, NLGN2, NPHP4, PACSIN1, SH3GL2, SNAP25

Exact source: GO:0097470
